microRNA set: QDPR
Species: Homo sapiens
Database: miEAA, miRTarBase mature

microRNAs (63):
- hsa-let-7a-5p
- hsa-let-7b-5p
- hsa-let-7c-5p
- hsa-let-7d-5p
- hsa-let-7e-5p
- hsa-let-7f-5p
- hsa-let-7g-5p
- hsa-let-7i-5p
- hsa-miR-101-3p
- hsa-miR-1273h-5p
- hsa-miR-149-3p
- hsa-miR-1827
- hsa-miR-1910-3p
- hsa-miR-1911-3p
- hsa-miR-26b-5p
- hsa-miR-298
- hsa-miR-30b-3p
- hsa-miR-3192-5p
- hsa-miR-34a-5p
- hsa-miR-3689a-3p
- hsa-miR-3689b-3p
- hsa-miR-3689c
- hsa-miR-3927-3p
- hsa-miR-3929
- hsa-miR-4302
- hsa-miR-4451
- hsa-miR-4458
- hsa-miR-4478
- hsa-miR-4500
- hsa-miR-4514
- hsa-miR-4645-5p
- hsa-miR-4649-3p
- hsa-miR-4663
- hsa-miR-4673
- hsa-miR-4692
- hsa-miR-4717-3p
- hsa-miR-4722-5p
- hsa-miR-4728-5p
- hsa-miR-4768-3p
- hsa-miR-485-5p
- hsa-miR-490-3p
- hsa-miR-582-5p
- hsa-miR-648
- hsa-miR-6511a-5p
- hsa-miR-655-5p
- hsa-miR-665
- hsa-miR-6746-5p
- hsa-miR-6771-5p
- hsa-miR-6779-5p
- hsa-miR-6780a-5p
- hsa-miR-6785-5p
- hsa-miR-6799-5p
- hsa-miR-6808-5p
- hsa-miR-6831-5p
- hsa-miR-6883-5p
- hsa-miR-6884-5p
- hsa-miR-6893-5p
- hsa-miR-7106-5p
- hsa-miR-7160-5p
- hsa-miR-7851-3p
- hsa-miR-8077
- hsa-miR-940
- hsa-miR-98-5p
